Organism: Homo sapiens
Source: DoRothEA
Confidence scale: A (highest, curated) to E (lowest, predicted from motifs or co-expression)

Confidence A, negative mode of regulation (1):
- PROC (protein C, inactivator of coagulation factors Va and VIIIa)

Confidence A, positive mode of regulation (26):
CYP3A4, UGT2B7, MTTP, MIA2, UGT2B17, SLC22A10, IGFBP1, SLC2A2, CDH17, G6PC1, UGT1A9, CRP, HNF4A, FGL1, UGT1A6, SLC22A9, UGT1A8, PDX1, CYP7A1, IGF1, ALB, UGT1A1, APOH, UGT1A10, AKR1C4,
INS

Transcription factor: HNF1A (HNF1 homeobox A)
